GO term: DNA-dependent protein kinase-DNA ligase 4 complex
Species: Dictyostelium discoideum
Database: Gene Ontology annotations
Description: A large protein complex which is involved in the repair of DNA double-strand breaks and, in mammals, V(D)J recombination events. It consists of the DNA-dependent protein kinase catalytic subunit (DNA-PKcs), the DNA end-binding heterodimer Ku, the nuclear phosphoprotein XRCC4 or a homolog thereof, and DNA ligase IV.
Identifier: GO:0005958
Parent terms: is a nonhomologous end joining complex; is a nuclear protein-containing complex
Aspect: cellular component
Evidence codes: IBA biological aspect of ancestor; ISS sequence or structural similarity

Genes annotated directly (2):
- lig4 (BRCT domain-containing protein): part of, ISS PMID:16112620; ISS PMID:16582628
- xrcc4 (hypothetical protein): part of, IBA; ISS PMID:16112620; ISS PMID:16582628
